Organism: Canis lupus familiaris
Source: Gene Ontology annotations
Aspect: molecular function
Further genes annotated only to more specific terms: 464
Evidence codes: IBA biological aspect of ancestor; IEA electronic annotation; IPI physical interaction; ISS sequence or structural similarity

Genes annotated directly (4):
- ARPC4 (actin related protein 2/3 complex subunit 4): contributes to, IEA
- CD3E (CD3 epsilon subunit of T-cell receptor complex): enables, ISS
- STXBP2 (syntaxin binding protein 2): enables, IEA; ISS (has input UniProtKB:O75558; has input UniProtKB:Q9BV40; has input UniProtKB:O00161; part of SNARE complex assembly; part of cytotoxic T cell degranulation)
- TRDN (triadin): enables, IPI with CASQ2 PMID:15041652; IBA

Genes annotated directly: enables, IBA; IEA (29):
APH1A, APH1B, BECN2, CHPF, CHPF2, CNKSR1, COX7A2L, DTL, EHD4, ERG28, FGA, FGG, GRB14, HCST, ICE1, NUFIP1, PEX14, PEX3, PLIN1, PRPF31, RPTOR, SNX27, SRRT, STRIP1, STRN4,
TMEM81, VPS11, WIPI1, XK

Genes annotated directly: enables, IEA (118):
A0A8I3NGQ0 AIMP2 AKIRIN2 AMFR ANGPTL6 ARRB2 ATP1B1 AXIN1 BAG3 BCL10 BCL3 BECN1 BFAR BRD9 CALR CAV1 CBX5 CD247 CDYL CEP152 CEP97 CHIC2 CPT1A CRADD CSTPP1
DDB1 DDX20 DGCR8 DVL2 ECSIT ELOF1 ERLEC1 EXOC7 FADD FAF2 FAM120A FBXW7 FGB FGL1 FGL2 FREY1 FSCN1 FSCN2 FSCN3 GAS6 GATAD2A GMEB1 GORAB GRB10 HCFC1
HSPE1 INSC IQSEC2 IRGQ IRS2 JCHAIN KRTCAP2 MAD2L2 MAVS MEN1 MICALL1 MIMS2 MIS18A MLST8 MORC3 MORN3 MYO1F NCK1 NCSTN NDC1 NEFL NLRP12 NOLC1 OPTN PACSIN2
PARD6A PCM1 POLD3 PPP1R21 PPP4R2 PPTC7 PRPF6 PYCARD RAB11FIP3 RAB3A RACGAP1 RAD50 RAD54B RAPSN RBM33 REV1 SART3 SH2D1A SIKE1 SLC35D3 SMDT1 SPACA6 STEEP1 SUFU TASOR
TASOR2 TAX1BP1 TCAP TCOF1 TIMM29 TJP2 TMA16 TOMM70 TPGS1 TRAF2 TRAF3IP3 TRIM11 TRIM22 TRIM32 TTC1 ULK4 VPS18 XRCC4

Genes annotated directly: enables, IBA (76):
- A0A8I3MUS1
- A0A8I3N2N4
- A0A8I3N710
- A0A8I3P2I6
- A0A8I3P9Q7
- A0A8I3PAZ5
- A0A8I3RS29
- A0A8I3S4N0
- AAAS (aladin WD repeat nucleoporin)
- ANK3 (ankyrin 3)
- APBB1IP (amyloid beta precursor protein binding family B member 1 interacting protein)
- ARPC5 (actin related protein 2/3 complex subunit 5)
- ARPC5L (actin related protein 2/3 complex subunit 5 like)
- BAIAP2L1
- BAIAP2L2
- CD2AP (CD2 associated protein)
- CEP55 (centrosomal protein 55)
- CNKSR2 (connector enhancer of kinase suppressor of Ras 2)
- COMMD1 (copper metabolism domain containing 1)
- COX7A1 (cytochrome c oxidase subunit 7A1)
- EHD1 (EH domain containing 1)
- EHD3 (EH domain containing 3)
- ELOC (elongin C)
- EPC2 (enhancer of polycomb homolog 2)
- GID8 (GID complex subunit 8 homolog)
- GOLGA5 (golgin A5)
- GRB7 (growth factor receptor bound protein 7)
- HSH2D (hematopoietic SH2 domain containing)
- ILK (integrin linked kinase)
- IPCEF1 (interaction protein for cytohesin exchange factors 1)
- ITSN2 (intersectin 2)
- LCP2 (lymphocyte cytosolic protein 2)
- LIN7A (lin-7 homolog A, crumbs cell polarity complex component)
- LIN7B (lin-7 homolog B, crumbs cell polarity complex component)
- LIN7C (lin-7 homolog C, crumbs cell polarity complex component)
- LOC100683242 (oligosaccharyltransferase complex subunit OSTC-like)
- LOC100684247 (oligosaccharyltransferase complex subunit OSTC-like)
- LOC100684456 (oligosaccharyltransferase complex subunit OSTC-like)
- LOC102156511 (ralBP1-associated Eps domain-containing protein 1-like)
- LOC119863903 (cytochrome c oxidase subunit 7A2, mitochondrial)
- LOC119867035 (intersectin-1-like)
- LOC481650 (protein NipSnap homolog 3A)
- LOC611908 (phosphorylated adapter RNA export protein-like)
- MCUR1 (mitochondrial calcium uniporter regulator 1)
- MNAT1 (MNAT1 component of CDK activating kinase)
- MNMIP1 (manchette microtubule inner protein 1)
- NIPSNAP1 (nipsnap homolog 1)
- OSTC (oligosaccharyltransferase complex non-catalytic subunit)
- PATL1 (PAT1 homolog 1, processing body mRNA decay factor)
- PATL2 (PAT1 homolog 2)
- PFDN2 (prefoldin subunit 2)
- PLS1 (plastin 1)
- RAD52 (RAD52 homolog, DNA repair protein)
- RANBP10 (RAN binding protein 10)
- RANBP9 (RAN binding protein 9)
- RAPH1 (Ras association (RalGDS/AF-6) and pleckstrin homology domains 1)
- REPS2 (RALBP1 associated Eps domain containing 2)
- SH2D2A (SH2 domain containing 2A)
- SH2D4B (SH2 domain containing 4B)
- SH2D6 (SH2 domain containing 6)
- SH2D7 (SH2 domain containing 7)
- SH3BGR
- SH3BGRL2 (SH3 domain binding glutamate rich protein like 2)
- SH3GL1 (SH3 domain containing GRB2 like 1, endophilin A2)
- SH3GL2 (SH3 domain containing GRB2 like 2, endophilin A1)
- SNX17 (sorting nexin 17)
- SNX31 (sorting nexin 31)
- SPOCD1 (SPOC domain containing 1)
- SPRYD3 (SPRY domain containing 3)
- SREBF2 (sterol regulatory element binding transcription factor 2)
- STRIP2 (striatin interacting protein 2)
- TCHH (trichohyalin)
- TMED8 (transmembrane p24 trafficking protein family member 8)
- VBP1 (VHL binding protein 1)
- WDR45B (WD repeat domain 45B)
- WIPI2 (WD repeat domain, phosphoinositide interacting 2)

GO term: protein-macromolecule adaptor activity
An adaptor activity that brings together two or more macromolecules in contact, permitting those molecules to function in a coordinated way. The adaptor can bring together two proteins, or a protein and another macromolecule such as a lipid or a nucleic acid.
Identifier: GO:0030674
Synonyms: protein binding, bridging
Parent terms: is a molecular adaptor activity
Child terms with annotated genes: guanyl-nucleotide exchange factor adaptor activity (1); soluble NSF attachment protein activity (3); SNAP receptor activity (37); cytoskeletal adaptor activity (20); signaling adaptor activity (86); protein-membrane adaptor activity (51); ubiquitin-like protein reader activity (18); cargo adaptor activity (24); chromatin-protein adaptor activity (82); kinetochore adaptor activity (3); protein-RNA adaptor activity (31); molecular condensate scaffold activity (35); enzyme-substrate adaptor activity (118); autophagy cargo adaptor activity (3)
